Organism: Sus scrofa
Source: Gene Ontology annotations
Aspect: molecular function
Evidence codes: IBA biological aspect of ancestor; IEA electronic annotation

Genes annotated directly (2):
- LBP (lipopolysaccharide binding protein): enables, IEA
- TLR6 (toll like receptor 6): enables, IBA; IEA

Genes annotated directly: enables, IBA (6):
- CD1B
- TLR10 (toll like receptor 10)
- CD1.1 (CD1 antigen)
- CD1D (CD1d molecule)
- CD1E (CD1e molecule)
- TLR1 (toll like receptor 1)

Further genes annotated to more specific terms (1):
TLR2

GO term: lipopeptide binding
Binding to a lipopeptide, any of a group of organic compounds comprising two or more amino acids linked by peptide bonds and containing a nonprotein group consisting of a lipid or lipids.
Identifier: GO:0071723
Parent terms: is a lipid binding
Child terms with annotated genes: triacyl lipopeptide binding (1); diacyl lipopeptide binding (1)
